Organism: Homo sapiens
Source: Harmonizome dataset HPO Gene-Disease Associations
Set type: phenotype
Association: gene-phenotype associations by mapping disease genes to disease phenotypes
Measurement: association by data aggregation

Genes (18):
MKS1, TCTN2, TMEM67, RBM8A, NPHP3, OFD1, TMEM231, RPGRIP1, VHL, B9D1, XPNPEP3, TMEM216, WDPCP, PKHD1, B9D2, CEP290, CC2D2A, RPGRIP1L

Set: pancreatic cysts
A cyst of the pancreas that possess a lining of mucous epithelium. (Human Phenotype Ontology, HP_0001737)
Link: http://compbio.charite.de/hpoweb/showterm?id=HP:0001737
